Set: EW-18
Species: Homo sapiens
Database: Harmonizome dataset Sanger Dependency Map Cancer Cell Line Proteomics
Link: https://cellmodelpassports.sanger.ac.uk/passports/SIDM00197
Set type: cell line
Association: gene-cell line associations by differential expression of genes across cell lines
Measurement: protein expression by mass spectrometry

Higher abundance (99):
- ACTG1P22 (actin gamma 1 pseudogene 22)
- AMPD2 (adenosine monophosphate deaminase 2)
- ARHGAP17 (Rho GTPase activating protein 17)
- ARMC1 (armadillo repeat containing 1)
- ASCL4 (achaete-scute family bHLH transcription factor 4)
- BABAM1 (BRISC and BRCA1 A complex member 1)
- C12orf57 (chromosome 12 open reading frame 57)
- CARHSP1 (calcium regulated heat stable protein 1)
- CD2BP2 (CD2 cytoplasmic tail binding protein 2)
- CDC34 (cell division cycle 34, ubiquitin conjugating enzyme)
- CDH3 (cadherin 3)
- CDK5R2 (cyclin dependent kinase 5 regulatory subunit 2)
- CDK9 (cyclin dependent kinase 9)
- CFAP36 (cilia and flagella associated protein 36)
- CHI3L1 (chitinase 3 like 1)
- CIAPIN1 (cytokine induced apoptosis inhibitor 1)
- CLIP1 (CAP-Gly domain containing linker protein 1)
- CNRIP1 (cannabinoid receptor interacting protein 1)
- COL3A1 (collagen type III alpha 1 chain)
- CPS1 (carbamoyl-phosphate synthase 1)
- CRCP (CGRP receptor component)
- CSRP1 (cysteine and glycine rich protein 1)
- DENND5B (DENN domain containing 5B)
- DOCK5 (dedicator of cytokinesis 5)
- DOHH (deoxyhypusine hydroxylase)
- DPYSL2 (dihydropyrimidinase like 2)
- EIF1AD (eukaryotic translation initiation factor 1A domain containing)
- EIF2B1 (eukaryotic translation initiation factor 2B subunit alpha)
- EIF4EBP1 (eukaryotic translation initiation factor 4E binding protein 1)
- ENO2 (enolase 2)
- ENO3 (enolase 3)
- ENY2 (ENY2 transcription and export complex 2 subunit)
- EXOC2 (exocyst complex component 2)
- EXOC8 (exocyst complex component 8)
- FAM120A (family with sequence similarity 120 member A)
- FKBP4 (FKBP prolyl isomerase 4)
- GSTM2 (glutathione S-transferase mu 2)
- GSTM4 (glutathione S-transferase mu 4)
- HBS1L (HBS1 like translational GTPase)
- HEATR3 (HEAT repeat containing 3)
- IFT27 (intraflagellar transport 27)
- IMPDH1 (inosine monophosphate dehydrogenase 1)
- IRS2 (insulin receptor substrate 2)
- KDM1B (lysine demethylase 1B)
- KDM4A (lysine demethylase 4A)
- KDSR (3-ketodihydrosphingosine reductase)
- LARP4 (La ribonucleoprotein 4)
- LOC105373020 (uncharacterized LOC105373020)
- LRRC34 (leucine rich repeat containing 34)
- LZIC (leucine zipper and CTNNBIP1 domain containing)
- LZTFL1 (leucine zipper transcription factor like 1)
- MAP1A (microtubule associated protein 1A)
- MFSD1 (major facilitator superfamily domain containing 1)
- MLLT1 (MLLT1 super elongation complex subunit)
- MMS19 (MMS19 cytosolic iron-sulfur assembly component)
- NAA20 (N-alpha-acetyltransferase 20, NatB catalytic subunit)
- NBAS (NBAS subunit of NRZ tethering complex)
- NBEAL1 (neurobeachin like 1)
- NRP2 (neuropilin 2)
- NSUN4 (NOP2/Sun RNA methyltransferase 4)
- OTUD7B (OTU deubiquitinase 7B)
- PCM1 (pericentriolar material 1)
- PHACTR4 (phosphatase and actin regulator 4)
- PLD2 (phospholipase D2)
- PLD3 (phospholipase D family member 3)
- PNO1 (partner of NOB1 homolog)
- PPP1R11 (protein phosphatase 1 regulatory inhibitor subunit 11)
- PPP2R2A (protein phosphatase 2 regulatory subunit Balpha)
- PQBP1 (polyglutamine binding protein 1)
- PRDX1 (peroxiredoxin 1)
- PTMS (parathymosin)
- R3HCC1 (R3H domain and coiled-coil containing 1)
- RAB27A (RAB27A, member RAS oncogene family)
- RBBP4 (RB binding protein 4, chromatin remodeling factor)
- RBM27 (RNA binding motif protein 27)
- RTTN (rotatin)
- SETD1A (SET domain containing 1A, histone lysine methyltransferase)
- SLC39A11 (solute carrier family 39 member 11)
- SNX9 (sorting nexin 9)
- STK36 (serine/threonine kinase 36)
- STRAP (serine/threonine kinase receptor associated protein)
- TAF12 (TATA-box binding protein associated factor 12)
- TARBP2 (TARBP2 subunit of RISC loading complex)
- TES (testin LIM domain protein)
- TFAP4 (transcription factor AP-4)
- TRAPPC3 (trafficking protein particle complex subunit 3)
- TTC38 (tetratricopeptide repeat domain 38)
- TTL (tubulin tyrosine ligase)
- UBE2V2 (ubiquitin conjugating enzyme E2 V2)
- UBFD1 (ubiquitin family domain containing 1)
- UBL7 (ubiquitin like 7)
- VIS1 (viral integration site 1)
- VPS29 (VPS29 retromer complex component)
- VTN (vitronectin)
- WRAP73 (WD repeat containing, antisense to TP73)
- ZC3HC1 (zinc finger C3HC-type containing 1)
- ZFAND5 (zinc finger AN1-type containing 5)
- ZMAT2 (zinc finger matrin-type 2)
- ZNF346 (zinc finger protein 346)

Lower abundance (97):
- ABHD10 (abhydrolase domain containing 10, depalmitoylase)
- ACADM (acyl-CoA dehydrogenase medium chain)
- ACSF2 (acyl-CoA synthetase family member 2)
- AGPS (alkylglycerone phosphate synthase)
- AK3 (adenylate kinase 3)
- AP1B1 (adaptor related protein complex 1 subunit beta 1)
- AQR (aquarius intron-binding spliceosomal factor)
- ATL3 (atlastin GTPase 3)
- ATPAF1 (ATP synthase mitochondrial F1 complex assembly factor 1)
- BRINP2 (BMP/retinoic acid inducible neural specific 2)
- C11orf98 (chromosome 11 open reading frame 98)
- C15orf40 (chromosome 15 open reading frame 40)
- CABP7 (calcium binding protein 7)
- CASC3 (CASC3 exon junction complex subunit)
- CD44 (CD44 molecule (IN blood group))
- CHD6 (chromodomain helicase DNA binding protein 6)
- CLDN12 (claudin 12)
- CRNKL1 (crooked neck pre-mRNA splicing factor 1)
- CTR9 (CTR9 component of Paf1/RNA polymerase II complex)
- CWC22 (CWC22 spliceosome associated protein)
- DAPK1 (death associated protein kinase 1)
- DPM3 (dolichyl-phosphate mannosyltransferase subunit 3, regulatory)
- EZH2 (enhancer of zeste 2 polycomb repressive complex 2 subunit)
- FLII (FLII actin remodeling protein)
- FRG1 (FSHD region gene 1)
- GBF1 (golgi brefeldin A resistant guanine nucleotide exchange factor 1)
- GLB1 (galactosidase beta 1)
- GLE1 (GLE1 RNA export mediator)
- GLUD1 (glutamate dehydrogenase 1)
- GOT2 (glutamic-oxaloacetic transaminase 2)
- GRPEL2 (GrpE like 2, mitochondrial)
- HOXD3 (homeobox D3)
- IDH3A (isocitrate dehydrogenase (NAD(+)) 3 catalytic subunit alpha)
- IFT140 (intraflagellar transport 140)
- L1CAM (L1 cell adhesion molecule)
- LAMP2 (lysosome associated membrane protein 2)
- LOC100421265
- LOC101927523
- LOC105375357
- MAGED1 (MAGE family member D1)
- MCU (mitochondrial calcium uniporter)
- MIR513A1 (microRNA 513a-1)
- MORF4L1 (mortality factor 4 like 1)
- MPZL1 (myelin protein zero like 1)
- MRPL2 (mitochondrial ribosomal protein L2)
- MRPL32 (mitochondrial ribosomal protein L32)
- MRPL55 (mitochondrial ribosomal protein L55)
- MTCH2 (mitochondrial carrier 2)
- MTHFD1L (methylenetetrahydrofolate dehydrogenase (NADP+ dependent) 1 like)
- MVB12A (multivesicular body subunit 12A)
- NDUFC2 (NADH:ubiquinone oxidoreductase subunit C2)
- NKRF (NFKB repressing factor)
- NR4A2 (nuclear receptor subfamily 4 group A member 2)
- NUDT4 (nudix hydrolase 4)
- NUP107 (nucleoporin 107)
- NUP43 (nucleoporin 43)
- NUP98 (nucleoporin 98 and 96 precursor)
- OAT (ornithine aminotransferase)
- PDP1 (pyruvate dehydrogenase phosphatase catalytic subunit 1)
- PIGT (phosphatidylinositol glycan anchor biosynthesis class T)
- PPCDC (phosphopantothenoylcysteine decarboxylase)
- PPIL3 (peptidylprolyl isomerase like 3)
- PRP4K (pre-mRNA processing factor kinase PRP4K)
- PRPF40A (pre-mRNA processing factor 40A)
- PTBP3 (polypyrimidine tract binding protein 3)
- PTPN23 (protein tyrosine phosphatase non-receptor type 23)
- PXDN (peroxidasin)
- RAB11B (RAB11B, member RAS oncogene family)
- RAB2B (RAB2B, member RAS oncogene family)
- RAF1 (Raf-1 proto-oncogene, serine/threonine kinase)
- RBM34 (RNA binding motif protein 34)
- RHOG (ras homolog family member G)
- ROCK2 (Rho associated coiled-coil containing protein kinase 2)
- RXRB (retinoid X receptor beta)
- S100A11 (S100 calcium binding protein A11)
- S100A16 (S100 calcium binding protein A16)
- S100A6 (S100 calcium binding protein A6)
- SCFD1 (sec1 family domain containing 1)
- SDF2L1 (stromal cell derived factor 2 like 1)
- SF3B4 (splicing factor 3b subunit 4)
- SLC25A11 (solute carrier family 25 member 11)
- SLC25A5 (solute carrier family 25 member 5)
- SNRPD1 (small nuclear ribonucleoprotein D1 polypeptide)
- SPCS3 (signal peptidase complex subunit 3)
- SREK1 (splicing regulatory glutamic acid and lysine rich protein 1)
- STOML2 (stomatin like 2)
- TCF25 (TCF25 ribosome quality control complex subunit)
- TOM1L2 (target of myb1 like 2 membrane trafficking protein)
- TOR1A (torsin family 1 member A)
- TOR1AIP1 (torsin 1A interacting protein 1)
- TRIM25 (tripartite motif containing 25)
- TTI1 (TELO2 interacting protein 1)
- UQCRFS1 (ubiquinol-cytochrome c reductase, Rieske iron-sulfur polypeptide 1)
- UROS (uroporphyrinogen III synthase)
- VN1R110P (vomeronasal 1 receptor 110 pseudogene)
- XPC (XPC complex subunit, DNA damage recognition and repair factor)
- ZC3HAV1 (zinc finger CCCH-type containing, antiviral 1)
